Organism: Danio rerio
Source: Gene Ontology annotations
Aspect: biological process
Evidence codes: IBA biological aspect of ancestor; IEA electronic annotation; IMP mutant phenotype

Genes annotated directly (2):
- jmjd6 (jumonji domain containing 6, arginine demethylase and lysine hydroxylase): acts upstream of or within, IMP PMID:15469976 | involved in, IBA
- marco (macrophage receptor with collagenous structure): acts upstream of or within, IMP PMID:25086293

Genes annotated directly: involved in, IBA (6):
- tyro3 (TYRO3 protein tyrosine kinase)
- lrp1ab (low density lipoprotein receptor-related protein 1Ab)
- si:ch73-40a2.1 (si:ch73-40a2.1)
- mst1ra (macrophage stimulating 1 receptor a)
- mertka (c-mer proto-oncogene tyrosine kinase a)
- anxa11a (annexin A11a)

Genes annotated directly: involved in, IEA (4):
abl1, gulp1a, gulp1b, ncf4

Further genes annotated to more specific terms (18):
- adgrb1a (adhesion G protein-coupled receptor B1a)
- arhgap25 (Rho GTPase activating protein 25)
- atp6v0a1a (ATPase H+ transporting V0 subunit a1a)
- colec12 (collectin subfamily member 12)
- havcr1 (hepatitis A virus cellular receptor 1)
- havcr2 (hepatitis A virus cellular receptor 2)
- pikfyve (phosphoinositide kinase, FYVE finger containing)
- rab34b (RAB34, member RAS oncogene family b)
- scarb1 (scavenger receptor class B, member 1)
- sema3fb (sema domain, immunoglobulin domain (Ig), short basic domain, secreted, (semaphorin) 3Fb)
- tmem175 (transmembrane protein 175)
- vamp7 (vesicle associated membrane protein 7)
- xkr6a (XK related 6a)
- xkr6b (XK related 6b)
- xkr8.1 (XK related 8, tandem duplicate 1)
- xkr8.2 (XK related 8, tandem duplicate 2)
- xkr8.4 (XK related 8, tandem duplicate 4)
- ywhaba (tyrosine 3-monooxygenase/tryptophan 5-monooxygenase activation protein, beta polypeptide a)

GO term: phagocytosis
A vesicle-mediated transport process that results in the engulfment of external particulate material by phagocytes and their delivery to the lysosome. The particles are initially contained within phagocytic vacuoles (phagosomes), which then fuse with primary lysosomes to effect digestion of the particles.
Identifier: GO:0006909
Parent terms: is a endocytosis
Child terms with annotated genes: phagolysosome assembly (4); phagocytosis, recognition (2); phagocytosis, engulfment (10); apoptotic cell clearance (10)
